GO term: GroEL-GroES complex
Species: Pseudomonas aeruginosa PAO1
Database: Gene Ontology annotations
Description: Bacterial chaperonin complex consisting of a heptameric 10kDa chaperonin subunit GroES and a tetradecameric (2x7) 60kDa chaperonin subunit GroEL. The 60kDa subunit possesses ATPase activity while the holo-enzyme is responsible for the correct folding of proteins.
Identifier: GO:1990220
Parent terms: is a chaperonin ATPase complex
Aspect: cellular component
Evidence codes: IBA biological aspect of ancestor

Genes annotated directly (1):
- groEL (molecular chaperone GroEL): part of, IBA
